Organism: Mus musculus
Source: Alliance of Genome Resources disease annotations
Evidence codes: IEA electronic annotation

Associated genes (3):
- Abcc2 (ATP-binding cassette, sub-family C member 2): implicated via orthology, IEA based on ABCC2 (Hsa)
- Cyp2e1 (cytochrome P450, family 2, subfamily e, polypeptide 1): implicated via orthology, IEA based on Cyp2e1 (Rno)
- Hmgcr (3-hydroxy-3-methylglutaryl-Coenzyme A reductase): implicated via orthology, IEA based on Hmgcr (Rno)

Disease: drug-induced hepatitis
Liver disease lasting six months or more, caused by an adverse drug effect. The adverse effect may result from a direct toxic effect of a drug or metabolite, or an idiosyncratic response to a drug or metabolite.
Identifier: DOID:2044
Synonyms: chronic hepatitis, drug-induced; chronic hepatitis, drug-related; Drug-Induced Hepatitides; Drug-Induced Liver Injury, Chronic
Parent terms: is a Chemical and Drug Induced Liver Injury; is a Chronic Hepatitis
